Organism: Xenopus laevis
Source: Gene Ontology annotations
Aspect: cellular component
Evidence codes: IEA electronic annotation; ISS sequence or structural similarity

Genes annotated directly (1):
- dennd1a.S (DENN domain containing 1A S homeolog): located in, ISS; IEA

Genes annotated directly: located in, IEA (27):
- adcy8.L (adenylate cyclase 8 (brain) L homeolog)
- adcy8.S (adenylate cyclase 8 (brain) S homeolog)
- ap1m1.S (adaptor related protein complex 1 subunit mu 1 S homeolog)
- ap1m2.L (adaptor related protein complex 1 subunit mu 2 L homeolog)
- ap1m2.S (adaptor related protein complex 1 subunit mu 2 S homeolog)
- ap3b1.L (adaptor related protein complex 3 subunit beta 1 L homeolog)
- ap3b2.S (adaptor related protein complex 3 subunit beta 2 S homeolog)
- atp6ap2.L (ATPase, H+ transporting, lysosomal accessory protein 2 L homeolog)
- atp6ap2.S (ATPase, H+ transporting, lysosomal accessory protein 2 S homeolog)
- atp6v0a1.L (ATPase, H+ transporting, lysosomal V0 subunit a1 L homeolog)
- atp6v0a1.S (ATPase, H+ transporting, lysosomal V0 subunit a1 S homeolog)
- atp6v0b.L (ATPase, H+ transporting, lysosomal 21kDa, V0 subunit b L homeolog)
- atp6v0b.S (ATPase, H+ transporting, lysosomal 21kDa, V0 subunit b S homeolog)
- atp6v0c.L (ATPase, H+ transporting, lysosomal 16kDa, V0 subunit c L homeolog)
- atp6v0c.S (ATPase, H+ transporting, lysosomal 16kDa, V0 subunit c S homeolog)
- atp6v1b2.L (ATPase, H+ transporting, lysosomal 56/58kDa, V1 subunit B2 L homeolog)
- atp6v1b2.S (ATPase, H+ transporting, lysosomal 56/58kDa, V1 subunit B2 S homeolog)
- atp6v1d.L (ATPase, H+ transporting, lysosomal 34kDa, V1 subunit D L homeolog)
- atp6v1d.S (ATPase, H+ transporting, lysosomal 34kDa, V1 subunit D S homeolog)
- atp6v1h.L (ATPase, H+ transporting, lysosomal 50/57kDa, V1 subunit H L homeolog)
- atp6v1h.S (ATPase, H+ transporting, lysosomal 50/57kDa, V1 subunit H S homeolog)
- dbnl.L (drebrin like L homeolog)
- dbnl.S (drebrin like S homeolog)
- necap1.L (NECAP endocytosis associated 1 L homeolog)
- necap1.S (NECAP endocytosis associated 1 S homeolog)
- necap2.L (NECAP endocytosis associated 2 L homeolog)
- reep6.L (receptor accessory protein 6 L homeolog)

Further genes annotated to more specific terms (21):
ap1s2.S, clta.S, ap1s3.S, ap1s1.L, ap1s3.L, cltc.S, cltb.L, cltcl1.S, ap1g1.L, clta.L, rassf10.S, ap2a1.L, ap1g2.S, ap1s2.L, ap2a2.L, cltcl1.L, ap1g2.L, ap1s1.S, cltb.S, cltc.L, ap2s1.L

GO term: clathrin-coated vesicle membrane
The lipid bilayer surrounding a clathrin-coated vesicle.
Identifier: GO:0030665
Parent terms: is a coated vesicle membrane; part of clathrin-coated vesicle
Child terms with annotated genes: trans-Golgi network transport vesicle membrane (18); clathrin vesicle coat (20); clathrin-coated endocytic vesicle membrane (3)
